Transcription factor: ZNF623 (zinc finger protein 623)
Species: Homo sapiens
Database: ChEA3 tissue library, fibroblast
Content: genes co-expressed with the factor in samples of this tissue

Co-expressed genes (300):
H4C1, CD6, ARGFXP1, H2BC3, MARCKSL1P2, ZNF781, ODAD1, OR51E2, GTF2IRD2, SHF, YEATS2, TMEM120B, ANKRD30B, TSPAN10, EFCAB12, H4C13, NCKAP1L, TTI2, GPR137C, U91328.2, H2AC12, AC098614.2, ZFR2, RAB37, NPHP1,
ACSF2, H2AC7, ATG16L2, LGR6, DACT3, OSBPL10, KLHL2, ZGLP1, ARGFX, H4C16, S1PR3, H4C2, E2F3P2, CCL16, ATP5PD, PCDHGB8P, SULT1C2, AZU1, ST8SIA1, SLC24A4, ZNF3, SLC1A6, H4C11, ISCA1, GPR4,
PTCH2, DDX25, C20orf144, DDX19A, H4C9, TUBD1, KY, PGPEP1, H2BC11, KIAA0586, H4C8, PLCD4, NEK4, H2AC4, H4C5, RTCA, WDR31, SGSM2, SLC28A2, HS3ST2, H3C13, LNX2, DAGLB, XYLT2, DNAL1,
AMT, ZNF90P3, BLTP3A, H2AC15, NUGGC, ZNF500, H2BC17, NOX5, ZNF638, LAIR1, SIAE, KCNMB4, EHMT1, VENTX, RIMBP3, H2BC20P, CTD-2369P2.10, H2AC21, LASP1NB, H2BC2P, ADGRD2, CHAF1B, EPHA3, DPP9, H4C15,
PEX26, SPIB, CCDC24, SLC16A10, ZNF835, VPS50, H4C6, TOR3A, TMEM107, ADGRF1, PRMT7, MICA, HEMK1, H3P4, FKRP, H2BC10, CDC5L, H4C4, KIR2DL2, PTCH1, H2BC7, INMT, GSTO2, NGRN, ZSCAN5A,
H2AC8, VTI1A, BRIX1, AC011515.2, ZNF556, ICA1L, TEDDM1, AC002314.4, ZNF277, H3C12, GNPTAB, NPAP1P3, DAND5, TMEM130, AC111200.2, ZNF382, H2BC15, MRPS17P1, MAP3K11, MATCAP2, SEC22A, IREB2, SAMD13, H2BC4, GREB1,
ANKZF1, INTS10, MAPK12, H2AC16, TAF1D, MIGA1, NDRG3, GTF3C5, ZNF8, SLC11A1, C5AR2, DBP, PPP4R3B, ANKRD62, RP11-1217F2.9, D2HGDH, NFATC3, ANGPT2, RP11-497H16.5, H4C14, CPT2, POMZP3, BRF1, H3C3, SATB2,
SPATA32, ZSCAN31, ELOA3BP, ACOXL, TRPM7, PRNT, HLCS, OPRK1, OR2T2, TCF7L1, RBMY2EP, H3C1, ZNF383, CTD-3020H12.3, RP11-358N4.3, DNM1P47, GLRX5, CDY3P, BAGE2, LILRA5, NDUFB1, ELAPOR1, GRAMD4P5, AC004980.7, UAP1L1,
DUX4L45, ADPRHL1, BRAT1, PLA2G4D, TSPY6P, ZNF774, ENPP7P8, HNF1B, RPL7L1, CAND1, H2BC27P, ZNF329, YWHAEP7, SCLY, TLCD2, OR2B11, SERAC1, ZBTB37, RP11-473P24.2, MIR9-1HG, FAM197Y4, ETV3, ZNF587, H2BC9, AC004386.4,
INPP5B, RP11-483E23.2, ODAPH, H2AC2P, RP11-566K19.12, PRDM12, ATP7A, RP11-285M22.2, ZNF445, RP11-252A24.2, TDRD12, FOXR2, SYT13, GSG1L2, KRT71, NDUFS7, PLEKHJ1, SLC15A1, PPIAL4G, ADRB1, CELF4, DNAI4, DEFB4A, SPAG7, ADAMTS18,
ALDH8A1, KIF3B, AKIP1, YY1AP1, RP11-47A17.2, GCLC, OR51F2, TAF8, DDB1, HINT3, BLCAP, H2AC20, H3C2, RP11-231P20.6, TMEM235, TXK, CICP9, RP11-333E13.4, ANKRD13D, REXO1L11P, H3C15, H3C14, AQR, NOVA1, OR1D3P,
FBXO48, RP5-916O11.3, LCE1C, KDM4B, H3C11, ABC12-47964100C23.1, OAZ3, H4C12, LCE3E, SKP2, TBR1, ZSWIM1, EML2, ZNF674, ZBTB25, RP1-62D2.4, OR51K1P, PSPN, KRTAP10-2, ERAP2, OR10J8P, CAMK2G, NPIPB9, CTD-2267D19.7, GCM1
